# chloride channel activity

Organism: Homo sapiens
Source: miEAA, miRPathDB GO Molecular function mature

microRNAs (5):
- hsa-miR-26a-1-3p
- hsa-miR-26a-2-3p
- hsa-miR-335-5p
- hsa-miR-4776-5p
- hsa-miR-6731-3p
